GO term: mitochondrial cloud
Species: Mus musculus
Database: Gene Ontology annotations
Description: A prominent mass in the cytoplasm of previtellogenic oocytes. The cloud contains both mitochondria and electron-dense granulofibrillar material (GFM) and is the source of germinal granule material.
Identifier: GO:0032019
Synonyms: Balbiani body
Parent terms: is a intracellular membraneless organelle; part of cytoplasm
Aspect: cellular component
Evidence codes: IDA direct assay

Genes annotated directly (1):
- Lsm14a (LSM14A mRNA processing body assembly factor): located in, IDA PMID:17189423
